microRNA set: Interstitial lung disease
Species: Homo sapiens
Database: miEAA, MNDR precursor

microRNAs (528):
hsa-mir-628, hsa-mir-1271, hsa-mir-630, hsa-mir-551a, hsa-mir-215, hsa-mir-142, hsa-mir-539, hsa-mir-614, hsa-mir-130a, hsa-mir-575, hsa-mir-2110, hsa-mir-494, hsa-mir-92a-2, hsa-mir-550b-2, hsa-mir-454, hsa-mir-1471, hsa-mir-100, hsa-mir-640, hsa-mir-500b, hsa-mir-98, hsa-mir-1256, hsa-mir-148b, hsa-mir-3130-2, hsa-mir-1302-4, hsa-mir-193b,
hsa-mir-200c, hsa-mir-655, hsa-mir-339, hsa-mir-499a, hsa-mir-550b-1, hsa-mir-675, hsa-mir-519e, hsa-mir-105-2, hsa-mir-129-1, hsa-mir-1260a, hsa-mir-608, hsa-mir-200a, hsa-mir-548b, hsa-mir-610, hsa-mir-99b, hsa-mir-302e, hsa-mir-191, hsa-mir-34c, hsa-mir-3196, hsa-mir-95, hsa-mir-26b, hsa-mir-514a-1, hsa-mir-550a-1, hsa-mir-512-2, hsa-mir-15b,
hsa-mir-642a, hsa-mir-1296, hsa-mir-624, hsa-mir-3179-2, hsa-mir-210, hsa-mir-33b, hsa-mir-323a, hsa-mir-1229, hsa-mir-548a-1, hsa-mir-106a, hsa-mir-574, hsa-mir-133a-1, hsa-mir-548d-2, hsa-mir-31, hsa-mir-378c, hsa-mir-378d-2, hsa-mir-1302-5, hsa-mir-451b, hsa-mir-520e, hsa-mir-187, hsa-mir-3151, hsa-mir-297, hsa-mir-1207, hsa-mir-378f, hsa-mir-103b-2,
hsa-let-7a-3, hsa-mir-192, hsa-mir-153-1, hsa-mir-509-2, hsa-mir-126, hsa-mir-659, hsa-mir-135b, hsa-mir-378h, hsa-mir-648, hsa-mir-493, hsa-mir-182, hsa-mir-596, hsa-mir-378i, hsa-mir-16-2, hsa-mir-147a, hsa-mir-329-1, hsa-mir-516b-1, hsa-mir-3186, hsa-mir-107, hsa-mir-195, hsa-mir-513b, hsa-mir-33a, hsa-mir-205, hsa-mir-1302-2, hsa-mir-34b,
hsa-mir-885, hsa-mir-186, hsa-mir-18a, hsa-mir-495, hsa-mir-520b, hsa-mir-2861, hsa-mir-365b, hsa-mir-151b, hsa-mir-4306, hsa-mir-154, hsa-mir-346, hsa-mir-944, hsa-mir-938, hsa-mir-548a-3, hsa-mir-544a, hsa-mir-509-3, hsa-let-7g, hsa-mir-101-1, hsa-mir-132, hsa-mir-92b, hsa-let-7d, hsa-mir-300, hsa-mir-409, hsa-mir-632, hsa-mir-16-1,
hsa-mir-196a-1, hsa-mir-181b-1, hsa-mir-125b-1, hsa-mir-196b, hsa-mir-223, hsa-mir-767, hsa-mir-520a, hsa-mir-383, hsa-mir-518a-2, hsa-mir-766, hsa-mir-605, hsa-mir-584, hsa-mir-103a-1, hsa-mir-633, hsa-mir-335, hsa-mir-564, hsa-mir-760, hsa-mir-324, hsa-mir-24-1, hsa-mir-216b, hsa-mir-200b, hsa-mir-362, hsa-mir-500a, hsa-mir-525, hsa-mir-1202,
hsa-mir-1302-1, hsa-mir-421, hsa-mir-298, hsa-mir-718, hsa-mir-19b-1, hsa-mir-7-3, hsa-mir-153-2, hsa-mir-326, hsa-mir-514a-3, hsa-mir-320b-1, hsa-mir-646, hsa-mir-1266, hsa-mir-521-2, hsa-mir-1273c, hsa-mir-507, hsa-mir-519a-1, hsa-mir-873, hsa-mir-1322, hsa-mir-647, hsa-mir-519c, hsa-mir-1258, hsa-mir-520f, hsa-let-7f-1, hsa-mir-1-2, hsa-mir-378e,
hsa-mir-411, hsa-mir-660, hsa-mir-374b, hsa-mir-1245a, hsa-mir-382, hsa-mir-485, hsa-mir-1245b, hsa-mir-199a-2, hsa-mir-129-2, hsa-mir-181d, hsa-mir-365a, hsa-mir-487a, hsa-mir-448, hsa-mir-208b, hsa-mir-345, hsa-mir-668, hsa-mir-1275, hsa-mir-4257, hsa-mir-520h, hsa-mir-508, hsa-mir-3179-1, hsa-mir-561, hsa-mir-1302-6, hsa-mir-520c, hsa-mir-517a,
hsa-mir-320c-1, hsa-mir-377, hsa-mir-320d-1, hsa-mir-451a, hsa-mir-744, hsa-mir-513a-2, hsa-mir-1233-2, hsa-mir-449b, hsa-mir-425, hsa-mir-1293, hsa-mir-122, hsa-mir-302f, hsa-mir-369, hsa-mir-1-1, hsa-mir-506, hsa-mir-548c, hsa-mir-30c-1, hsa-mir-148a, hsa-mir-202, hsa-mir-193a, hsa-mir-26a-1, hsa-mir-449c, hsa-mir-329-2, hsa-mir-101-2, hsa-mir-124-3,
hsa-mir-3940, hsa-mir-1227, hsa-mir-711, hsa-mir-942, hsa-mir-527, hsa-mir-144, hsa-mir-93, hsa-mir-133b, hsa-mir-372, hsa-mir-526b, hsa-mir-22, hsa-mir-17, hsa-mir-429, hsa-mir-497, hsa-let-7b, hsa-mir-374a, hsa-mir-526a-2, hsa-mir-199b, hsa-mir-598, hsa-mir-650, hsa-mir-1305, hsa-mir-320d-2, hsa-mir-378a, hsa-mir-483, hsa-mir-569,
hsa-mir-1302-7, hsa-mir-103b-1, hsa-mir-550a-3, hsa-mir-638, hsa-mir-320c-2, hsa-mir-371a, hsa-mir-3163, hsa-mir-603, hsa-mir-505, hsa-mir-150, hsa-mir-302a, hsa-mir-484, hsa-mir-410, hsa-mir-491, hsa-mir-135a-1, hsa-mir-139, hsa-mir-30c-2, hsa-mir-152, hsa-mir-570, hsa-mir-593, hsa-mir-1297, hsa-mir-512-1, hsa-mir-663a, hsa-mir-544b, hsa-mir-519b,
hsa-mir-1183, hsa-mir-657, hsa-mir-146b, hsa-mir-450b, hsa-mir-1915, hsa-mir-490, hsa-mir-29c, hsa-mir-516a-1, hsa-mir-340, hsa-mir-518b, hsa-mir-520g, hsa-mir-376b, hsa-mir-433, hsa-mir-432, hsa-mir-513a-1, hsa-mir-941-1, hsa-mir-136, hsa-mir-208a, hsa-mir-450a-2, hsa-let-7c, hsa-mir-518e, hsa-mir-196a-2, hsa-mir-379, hsa-mir-23b, hsa-mir-522,
hsa-mir-542, hsa-mir-1299, hsa-mir-1249, hsa-mir-1302-3, hsa-mir-320b-2, hsa-mir-552, hsa-let-7f-2, hsa-mir-1285-1, hsa-mir-194-2, hsa-mir-141, hsa-mir-548d-1, hsa-mir-423, hsa-mir-602, hsa-mir-26a-2, hsa-mir-637, hsa-mir-1286, hsa-mir-370, hsa-mir-197, hsa-mir-592, hsa-mir-194-1, hsa-mir-29a, hsa-mir-557, hsa-mir-214, hsa-mir-337, hsa-mir-155,
hsa-mir-523, hsa-mir-583, hsa-mir-567, hsa-mir-188, hsa-mir-595, hsa-mir-211, hsa-mir-325, hsa-mir-96, hsa-mir-10a, hsa-mir-10b, hsa-mir-320e, hsa-mir-492, hsa-mir-1302-8, hsa-mir-9-1, hsa-mir-1228, hsa-mir-20a, hsa-mir-521-1, hsa-mir-498, hsa-mir-422a, hsa-mir-455, hsa-mir-28, hsa-mir-663b, hsa-mir-299, hsa-mir-515-2, hsa-let-7a-1,
hsa-mir-218-2, hsa-mir-135a-2, hsa-mir-338, hsa-mir-212, hsa-mir-519a-2, hsa-mir-204, hsa-mir-15a, hsa-mir-517c, hsa-mir-431, hsa-mir-591, hsa-mir-21, hsa-mir-23a, hsa-mir-328, hsa-mir-181c, hsa-mir-503, hsa-mir-524, hsa-mir-124-1, hsa-mir-106b, hsa-mir-134, hsa-mir-513c, hsa-mir-127, hsa-mir-30b, hsa-mir-133a-2, hsa-mir-1303, hsa-mir-501,
hsa-mir-30a, hsa-mir-2355, hsa-mir-516a-2, hsa-mir-516b-2, hsa-mir-222, hsa-mir-149, hsa-mir-384, hsa-mir-296, hsa-mir-363, hsa-mir-1909, hsa-mir-361, hsa-mir-572, hsa-mir-652, hsa-mir-128-1, hsa-mir-3179-3, hsa-mir-7-2, hsa-mir-105-1, hsa-mir-301b, hsa-mir-616, hsa-mir-1290, hsa-mir-342, hsa-mir-577, hsa-mir-599, hsa-mir-526a-1, hsa-mir-20b,
hsa-mir-1469, hsa-mir-103a-2, hsa-mir-518a-1, hsa-mir-198, hsa-mir-24-2, hsa-mir-138-2, hsa-mir-518f, hsa-mir-9-2, hsa-mir-331, hsa-mir-7-1, hsa-let-7e, hsa-mir-9-3, hsa-mir-125a, hsa-mir-378d-1, hsa-mir-3148, hsa-mir-181b-2, hsa-mir-510, hsa-mir-548a-2, hsa-mir-489, hsa-mir-933, hsa-mir-18b, hsa-mir-3130-1, hsa-mir-320a, hsa-mir-151a, hsa-mir-487b,
hsa-mir-661, hsa-mir-671, hsa-mir-373, hsa-mir-488, hsa-mir-138-1, hsa-mir-99a, hsa-mir-1231, hsa-mir-642b, hsa-mir-302d, hsa-mir-146a, hsa-mir-147b, hsa-mir-519d, hsa-mir-190b, hsa-mir-378g, hsa-mir-765, hsa-mir-376a-1, hsa-mir-515-1, hsa-mir-1224, hsa-mir-29b-1, hsa-mir-217, hsa-mir-518c, hsa-mir-941-4, hsa-mir-532, hsa-mir-378b, hsa-mir-509-1,
hsa-mir-1246, hsa-mir-612, hsa-mir-34a, hsa-mir-941-3, hsa-mir-601, hsa-mir-590, hsa-mir-199a-1, hsa-mir-190a, hsa-mir-206, hsa-mir-375, hsa-mir-636, hsa-mir-27b, hsa-mir-1285-2, hsa-mir-615, hsa-mir-184, hsa-mir-92a-1, hsa-mir-376c, hsa-mir-185, hsa-mir-130b, hsa-mir-571, hsa-mir-181a-2, hsa-mir-143, hsa-mir-30e, hsa-mir-218-1, hsa-mir-1179,
hsa-mir-520d, hsa-mir-758, hsa-mir-1323, hsa-mir-1234, hsa-mir-449a, hsa-let-7i, hsa-mir-224, hsa-mir-622, hsa-mir-216a, hsa-mir-621, hsa-mir-504, hsa-mir-499b, hsa-mir-145, hsa-mir-708, hsa-mir-617, hsa-mir-625, hsa-mir-302c, hsa-mir-25, hsa-mir-1233-1, hsa-mir-874, hsa-mir-452, hsa-mir-19a, hsa-mir-1181, hsa-mir-922, hsa-let-7a-2,
hsa-mir-30d, hsa-mir-424, hsa-mir-450a-1, hsa-mir-140, hsa-mir-502, hsa-mir-323b, hsa-mir-19b-2, hsa-mir-514a-2, hsa-mir-302b, hsa-mir-376a-2, hsa-mir-381, hsa-mir-301a, hsa-mir-32, hsa-mir-1301, hsa-mir-29b-2, hsa-mir-658, hsa-mir-330, hsa-mir-221, hsa-mir-181a-1, hsa-mir-125b-2, hsa-mir-124-2, hsa-mir-27a, hsa-mir-183, hsa-mir-629, hsa-mir-128-2,
hsa-mir-367, hsa-mir-1827, hsa-mir-550a-2
